# Abnormal Astrocyte Physiology MP:0008916

Organism: Mus musculus
Source: Enrichr library MGI Mammalian Phenotype Level 4 2024
Set type: genes associated with a phenotype
Resource: http://www.informatics.jax.org/

Genes (21):
Pla2g6 Cp Npc1 Apoe Ccr5 Fzd4 Tlr2 Mlc1 Ndrg2 Hivep2 Drd2 CCL18 Megf10 Plp1 Aqp4 Eif2b5 Dock10 Stip1 Grm3 Phyh Cntf
